Organism: Sus scrofa
Source: singleCellBase
Tissue: Lung

Markers, PMID 31840053 (34):
CLEC14A, ABI3BP, GNG11, PLVAP, CLDN5, ENG, ADGRL3, VWF, PPFIBP1, EPAS1, ICAM2, SLCO2A1, EDNRB, PRX, TCF4, AQP1, LRG1, RELN, ACER2, TC2N, BMPR2, CCL21, MMRN1, KIF26B, TMEM47,
TM4SF1, CDH5, LDB2, KDR, CA4, FLT1, APLN, TMEM100, KITLG

Cell type: Endothelial cells, Lung
Papers: Single-cell connectomic analysis of adult mammalian lungs
